Organism: Mus musculus
Source: Rat Genome Database disease ontology annotations
Evidence codes: IAGP association of genotype and phenotype; ISO sequence orthology

Genes annotated directly (5):
- Hdac6 (histone deacetylase 6): ISO PMID:24434010 | treatment, ISO PMID:24434010
- Lrp5 (low density lipoprotein receptor-related protein 5): susceptibility, IAGP PMID:24706814
- Pkhd1: ISO from ClinVar PMID:1189128
- Prkcsh (protein kinase C substrate 80K-H): ISO from OMIM; ISO from ClinVar PMID:12529853; ISO PMID:15057895
- Sec63 (SEC63 homolog, protein translocation regulator): ISO from ClinVar PMID:25741868

Disease: polycystic liver disease 1
A polycystic disease characterized by the presence of multiple liver cysts of biliary epithelial origin that has material basis in heterozygous mutation in the PRKCSH gene on chromosome 19p13.
Identifier: DOID:0060980
Synonyms: Isolated autosomal dominant polycystic liver disease; Isolated polycystic liver disease; PCLD1; polycystic liver disease 1 with or without kidney cysts; PRKCSH-RELATED CONDITION
Parent terms: is a polycystic liver disease
